ZNF248 (zinc finger protein 248)
Homo sapiens, ChEA3 tissue library, retina

Content: genes co-expressed with the factor in samples of this tissue

Co-expressed genes (300):
ZNF662, SORCS1, NWD2, PLPPR1, C2CD5, TMTC2, LRRN3, PTPRD, ZNF300, ZNF84, SOX2, PTPRO, MAB21L1, LRRTM2, MYB, ZFP62, RBM5, MAGI1, MTERF2, NCAM1, NR2E1, CREBZF, RNF144A, VASH2, TTC14,
TIA1, PAX6, AIF1L, PURG, CUX2, HECTD2, ARHGAP21, MAPK8, DMTF1, SEMA6A, CLK1, ANKRD10, AGAP4, ADGRL2, STON1, ARHGEF26, GRIP1, CCDC14, ASCL1, DENND11, PCGF3, LGR4, GTF2IP1, SLC25A27, CXXC4,
RBM4B, DPY19L2, CYP4F25P, NKTR, THSD7A, ZNF117, ZNF704, TRIM67, PNISR, ARGLU1, DTX4, TMTC4, ZNF596, FBXW7, CCDC88A, MOB3B, CELF2, SRGAP3, SF3B1, SENP7, MEX3A, PDE7A, KMT5B, ZNF354C, GRIA2,
UHRF2, SCN3A, KIAA0408, FAM184B, NES, CPSF6, KIDINS220, ZSWIM5, PLXNC1, NEUROG2, STOX2, ANAPC4, ZKSCAN7, HEYL, ERV3-1, SFPQ, TRIM24, GRIK2, PTPRZ1, RIMS3, TNKS, WDR48, WDR19, MARCKS, SNRPGP10,
EPC2, LSM11, MVB12B, HNRNPH1, SCN2A, GLI3, POGZ, FUBP1, DCLK2, NBPF12, MTERF4, ILDR2, RP11-798K23.5, CNR1, EPM2AIP1, GTF2IRD2B, FUT9, ADGRB3, CRIP3, KLF12, AP002530.2, RP3-403A15.5, BHLHE22, SOX4, TMEM218,
BACH2, MEIS1, PKIA, POU3F2, TOP2B, CREB1, KIT, CASTOR3P, NSD3, NSG2, JAKMIP2, TFAP2B, PRDM13, MAP3K7, CCDC39, STAG3, HNRNPDL, CCNT2, ZNF454, SMARCAD1, STMN1, NR2C2, SLC4A8, TRIM71, ZNF22,
ZNF3, GPM6A, SREK1, PTF1A, PHIP, METTL3, CSRNP3, CNTRL, TFDP2, KCNMB4, C11orf87, PPIEL, ADGRA3, TRMT13, NAA16, PGAP1, PTMA, PAN3, ZNF608, ZSCAN9, NHLRC3, UBR5, ADAM1A, RP11-488L18.6, CTD-2195M15.1,
RNPC3, CGN, CASD1, P2RY1, TSTD2, CAMK4, SATB1, SLCO5A1, RIMKLB, RORB, ST6GAL2, RP11-248C1.3, PCDHB15, CADM3, TOX, NSUN6, NRCAM, CDH12P2, NAALAD2, RP11-480N24.4, NSD1, TRIM13, GRIA4, EPHA5, RFX3,
ZC2HC1A, CEP170, ZEB2, EPHB2, FYN, FNBP1L, CNOT6, ZNF300P1, CEP41, TMEM178A, MRPL9P1, RCBTB2, AC009963.3, ZHX2, MED23, ZBTB10, CYP2C8, PPWD1, KALRN, C14orf39, MSL2, GRIN3A, P2RY12, DAPK1, FGF9,
CLVS1, MLLT10, ADAM22, C2orf68, RIMBP2, ADGRA1, NRARP, RBM12B, RP4-635E18.9, FOXN4, CNOT2, SORCS2, ZNF140, MED28, RIPOR2, SESTD1, LHX9, OGA, BCHE, INPP5F, TRIM33, ANKRD20A2P, LUC7L3, DACH1, SUPT7L,
TTC21B, C3orf70, ZSCAN26, FAM110B, KIF5C, USP47, ATAT1, ZSCAN23, PRP4K, PRDM10, MACROH2A1, VPS45, C8orf44, ZBED5, SSBP2, FZD5, SYT6, PTBP2, MTF2, TRDMT1, B3GALT2, TKTL2, NXF2B, ZNF512, TAC1,
ADAMTS18, KLHL7, ZNF385D, EML4, U2SURP, MARCKSL1, CRACD, DHX9, TRIM45, SULT1C4, GTF2IP4, TENM4, STRIP1, RNF146, SLC35E2B, PTCH1, KANSL3, TCP11X2, SEMA6C, RP11-293D9.2, AP4B1, ASXL3, LUC7L, CEP68, GRIA1
